microRNA set: anatomical structure development
Species: Mus musculus
Database: miEAA, miRPathDB GO Biological process mature

microRNAs (8):
mmu-miR-133b-3p, mmu-miR-1901, mmu-miR-3058-5p, mmu-miR-7650-3p, mmu-miR-1191b-3p, mmu-miR-34b-3p, mmu-miR-3080-3p, mmu-miR-501-5p
